Gene list: Hydrocephalus
Species: Homo sapiens
Database: Harmonizome dataset ClinVar Gene-Phenotype Associations 2025
Description: A cerebral degeneration characterized by an abnormal accumulation of cerebrospinal fluid in the ventricles of the brain, leading to progressive enlargement of the head. (Human Disease Ontology, DOID_10908)
Link: http://www.omim.org/entry/619534
Set type: phenotype
Association: gene-phenotype associations by crowd-sourced curation
Measurement: genetic association by literature curation

Genes (10):
SMARCC1 IFT56 WDR81 DNAH9 CCDC88C POMGNT1 LNX1 ACADM DPH1 TRIM71
